pentose-phosphate shunt, non-oxidative branch (GO:0009052)
Mus musculus, miEAA, GO Annotations indirect mature

microRNAs (1):
mmu-let-7b-5p
